# positive regulation of receptor signaling pathway via JAK-STAT (GO:0046427)

Organism: Homo sapiens
Source: miEAA, GO Annotations indirect mature

microRNAs (587):
hsa-miR-6870-5p, hsa-miR-199b-5p, hsa-miR-874-3p, hsa-miR-6812-3p, hsa-miR-204-3p, hsa-miR-526b-3p, hsa-miR-5692a, hsa-miR-7160-5p, hsa-miR-203b-3p, hsa-miR-498-5p, hsa-miR-1304-3p, hsa-miR-518f-5p, hsa-miR-708-3p, hsa-miR-6778-3p, hsa-miR-940, hsa-miR-766-3p, hsa-miR-4774-3p, hsa-miR-302d-3p, hsa-miR-3160-5p, hsa-miR-6088, hsa-miR-4665-3p, hsa-miR-6808-5p, hsa-miR-1915-5p, hsa-miR-485-5p, hsa-miR-4481,
hsa-miR-6504-3p, hsa-miR-4478, hsa-miR-517-5p, hsa-miR-3200-3p, hsa-miR-203a-3p, hsa-miR-744-5p, hsa-miR-4639-5p, hsa-miR-4797-3p, hsa-miR-671-5p, hsa-miR-662, hsa-miR-222-5p, hsa-miR-519a-5p, hsa-miR-6825-5p, hsa-miR-623, hsa-miR-549a-3p, hsa-miR-6721-5p, hsa-miR-218-5p, hsa-miR-1976, hsa-miR-6086, hsa-miR-412-3p, hsa-miR-378a-5p, hsa-miR-937-5p, hsa-miR-1273h-5p, hsa-miR-1305, hsa-miR-5010-5p,
hsa-miR-4796-3p, hsa-miR-365b-5p, hsa-miR-8055, hsa-miR-4755-5p, hsa-miR-6799-5p, hsa-miR-194-5p, hsa-miR-4719, hsa-miR-192-5p, hsa-miR-511-3p, hsa-miR-300, hsa-miR-365a-5p, hsa-miR-4722-5p, hsa-miR-1227-3p, hsa-miR-24-3p, hsa-miR-137-3p, hsa-miR-505-5p, hsa-miR-143-5p, hsa-miR-7851-3p, hsa-miR-149-3p, hsa-miR-455-3p, hsa-miR-574-3p, hsa-miR-556-5p, hsa-miR-6842-3p, hsa-miR-640, hsa-miR-548f-5p,
hsa-miR-942-3p, hsa-miR-935, hsa-miR-3157-3p, hsa-miR-3148, hsa-miR-4799-3p, hsa-miR-6515-3p, hsa-miR-6887-5p, hsa-miR-548an, hsa-let-7a-5p, hsa-miR-515-3p, hsa-miR-3612, hsa-miR-20b-5p, hsa-miR-508-5p, hsa-miR-6508-3p, hsa-miR-193a-3p, hsa-miR-548as-3p, hsa-miR-1224-3p, hsa-miR-101-3p, hsa-miR-6760-3p, hsa-miR-340-3p, hsa-miR-568, hsa-miR-665, hsa-miR-4433b-3p, hsa-miR-221-3p, hsa-miR-660-3p,
hsa-miR-1276, hsa-miR-5186, hsa-miR-6829-3p, hsa-miR-4768-3p, hsa-miR-548ar-3p, hsa-miR-10b-5p, hsa-miR-193b-3p, hsa-miR-4305, hsa-miR-302b-3p, hsa-miR-6742-3p, hsa-miR-520c-5p, hsa-miR-520h, hsa-miR-200c-3p, hsa-miR-4745-5p, hsa-miR-495-5p, hsa-miR-4753-3p, hsa-miR-135a-5p, hsa-miR-8064, hsa-miR-200c-5p, hsa-miR-6867-5p, hsa-miR-1183, hsa-miR-1289, hsa-miR-5582-3p, hsa-miR-146b-5p, hsa-miR-6885-5p,
hsa-miR-4284, hsa-miR-548ah-5p, hsa-miR-3199, hsa-miR-216a-5p, hsa-miR-197-3p, hsa-miR-93-5p, hsa-miR-335-3p, hsa-miR-548az-3p, hsa-miR-145-5p, hsa-miR-548x-5p, hsa-miR-6873-5p, hsa-miR-3924, hsa-miR-4279, hsa-miR-548g-5p, hsa-miR-3198, hsa-miR-1324, hsa-miR-4749-5p, hsa-miR-9-5p, hsa-miR-182-5p, hsa-miR-518d-5p, hsa-miR-214-3p, hsa-miR-4484, hsa-miR-4474-3p, hsa-miR-200b-3p, hsa-miR-4735-5p,
hsa-miR-877-3p, hsa-miR-6885-3p, hsa-miR-6882-5p, hsa-miR-548ai, hsa-miR-511-5p, hsa-miR-1233-5p, hsa-miR-7-1-3p, hsa-miR-3129-5p, hsa-miR-4768-5p, hsa-miR-3659, hsa-miR-1297, hsa-miR-200a-3p, hsa-miR-3689a-3p, hsa-miR-548e-5p, hsa-miR-302a-3p, hsa-miR-20a-5p, hsa-miR-149-5p, hsa-miR-150-5p, hsa-miR-6804-3p, hsa-miR-6884-5p, hsa-miR-499a-5p, hsa-miR-650, hsa-miR-211-5p, hsa-miR-6131, hsa-miR-518e-5p,
hsa-miR-4447, hsa-miR-548aj-5p, hsa-miR-378g, hsa-miR-4706, hsa-miR-4793-3p, hsa-miR-199a-3p, hsa-miR-302c-3p, hsa-miR-23a-5p, hsa-miR-6843-3p, hsa-miR-6795-5p, hsa-miR-5589-5p, hsa-miR-1296-3p, hsa-miR-19b-3p, hsa-miR-142-3p, hsa-miR-4432, hsa-miR-5695, hsa-miR-4264, hsa-miR-5787, hsa-miR-452-5p, hsa-miR-6890-3p, hsa-miR-196b-5p, hsa-miR-519e-3p, hsa-miR-664a-3p, hsa-miR-4472, hsa-miR-33b-3p,
hsa-miR-186-3p, hsa-miR-936, hsa-miR-4465, hsa-miR-6849-3p, hsa-miR-6830-3p, hsa-miR-616-5p, hsa-miR-382-3p, hsa-miR-7151-3p, hsa-miR-938, hsa-miR-4722-3p, hsa-miR-4665-5p, hsa-miR-1343-3p, hsa-miR-30b-3p, hsa-miR-4723-5p, hsa-miR-1238-5p, hsa-miR-30d-5p, hsa-miR-8063, hsa-miR-6888-3p, hsa-miR-500a-3p, hsa-miR-25-5p, hsa-miR-523-5p, hsa-miR-4490, hsa-miR-4688, hsa-miR-7856-5p, hsa-miR-138-5p,
hsa-miR-548aw, hsa-miR-4726-5p, hsa-miR-373-3p, hsa-miR-181c-5p, hsa-miR-8052, hsa-miR-4701-3p, hsa-miR-6768-3p, hsa-miR-140-5p, hsa-miR-4708-5p, hsa-miR-542-3p, hsa-miR-450b-5p, hsa-miR-2467-3p, hsa-miR-181d-5p, hsa-miR-586, hsa-miR-520e-3p, hsa-miR-520f-3p, hsa-miR-595, hsa-miR-4505, hsa-miR-4666a-3p, hsa-miR-1910-3p, hsa-miR-5006-3p, hsa-miR-223-3p, hsa-miR-371a-5p, hsa-miR-548e-3p, hsa-miR-7848-3p,
hsa-miR-3929, hsa-miR-6874-3p, hsa-miR-6776-5p, hsa-miR-675-5p, hsa-miR-1251-3p, hsa-miR-148b-5p, hsa-miR-6733-5p, hsa-miR-6743-5p, hsa-miR-6511a-5p, hsa-miR-204-5p, hsa-miR-4504, hsa-miR-6809-3p, hsa-miR-558, hsa-miR-1247-3p, hsa-miR-142-5p, hsa-miR-15a-5p, hsa-miR-92a-2-5p, hsa-miR-6837-3p, hsa-let-7f-5p, hsa-miR-27a-3p, hsa-miR-190b-5p, hsa-miR-548g-3p, hsa-miR-6720-5p, hsa-miR-30a-5p, hsa-miR-5011-5p,
hsa-miR-548ba, hsa-miR-519d-5p, hsa-miR-555, hsa-miR-4770, hsa-miR-26a-5p, hsa-miR-8485, hsa-miR-503-3p, hsa-miR-6500-3p, hsa-miR-520c-3p, hsa-miR-619-5p, hsa-miR-4294, hsa-miR-519b-5p, hsa-miR-1275, hsa-miR-1306-5p, hsa-miR-6853-5p, hsa-miR-26b-5p, hsa-miR-532-3p, hsa-miR-34a-5p, hsa-miR-23b-5p, hsa-miR-122b-3p, hsa-miR-3658, hsa-miR-6741-3p, hsa-miR-2276-5p, hsa-miR-381-3p, hsa-let-7f-1-3p,
hsa-miR-519c-5p, hsa-miR-30a-3p, hsa-miR-215-5p, hsa-miR-6516-5p, hsa-miR-615-3p, hsa-miR-548c-3p, hsa-miR-3976, hsa-miR-524-5p, hsa-miR-187-5p, hsa-miR-4740-3p, hsa-miR-296-3p, hsa-miR-4252, hsa-miR-451b, hsa-miR-4257, hsa-miR-4649-3p, hsa-miR-4659b-3p, hsa-miR-664b-3p, hsa-miR-1827, hsa-miR-6891-5p, hsa-miR-5588-5p, hsa-miR-9-3p, hsa-miR-410-3p, hsa-miR-3689b-3p, hsa-miR-3614-5p, hsa-miR-6513-3p,
hsa-miR-526a-5p, hsa-miR-449a, hsa-miR-4466, hsa-miR-520g-3p, hsa-miR-574-5p, hsa-miR-661, hsa-miR-129-5p, hsa-miR-8062, hsa-miR-493-3p, hsa-miR-6785-5p, hsa-miR-642a-5p, hsa-miR-4696, hsa-miR-146a-5p, hsa-miR-590-3p, hsa-miR-6892-3p, hsa-miR-363-3p, hsa-miR-548f-3p, hsa-miR-6893-5p, hsa-miR-6861-5p, hsa-miR-593-5p, hsa-miR-7111-5p, hsa-miR-3934-5p, hsa-miR-328-5p, hsa-let-7b-5p, hsa-miR-4728-5p,
hsa-miR-548q, hsa-miR-519e-5p, hsa-miR-4311, hsa-miR-4659a-3p, hsa-miR-139-5p, hsa-miR-208a-3p, hsa-miR-6841-3p, hsa-miR-4760-3p, hsa-miR-10a-5p, hsa-miR-1260b, hsa-miR-4731-5p, hsa-miR-6089, hsa-miR-889-5p, hsa-miR-1-3p, hsa-miR-6739-5p, hsa-miR-548a-3p, hsa-miR-5007-5p, hsa-miR-6883-5p, hsa-miR-7703, hsa-let-7c-3p, hsa-miR-6754-3p, hsa-miR-486-3p, hsa-miR-4793-5p, hsa-miR-625-5p, hsa-miR-7-2-3p,
hsa-miR-3192-5p, hsa-miR-1236-3p, hsa-miR-195-5p, hsa-miR-365a-3p, hsa-miR-502-5p, hsa-miR-6499-3p, hsa-miR-4298, hsa-miR-124-3p, hsa-miR-423-3p, hsa-miR-522-5p, hsa-miR-382-5p, hsa-miR-106b-5p, hsa-miR-208a-5p, hsa-miR-4428, hsa-miR-3160-3p, hsa-miR-6827-3p, hsa-miR-5684, hsa-miR-6755-5p, hsa-miR-1234-3p, hsa-miR-23a-3p, hsa-miR-4534, hsa-miR-4775, hsa-miR-4778-5p, hsa-miR-381-5p, hsa-miR-6790-3p,
hsa-miR-429, hsa-miR-515-5p, hsa-miR-98-3p, hsa-miR-1277-3p, hsa-miR-1262, hsa-miR-6761-3p, hsa-miR-5589-3p, hsa-miR-6779-5p, hsa-miR-6771-5p, hsa-miR-4638-5p, hsa-miR-6783-3p, hsa-miR-3665, hsa-miR-1281, hsa-miR-6868-5p, hsa-miR-148a-5p, hsa-miR-6506-5p, hsa-miR-520d-3p, hsa-miR-579-3p, hsa-miR-6818-5p, hsa-miR-3174, hsa-miR-3130-3p, hsa-miR-6791-3p, hsa-miR-887-3p, hsa-miR-181b-5p, hsa-miR-4743-3p,
hsa-miR-6879-3p, hsa-miR-504-5p, hsa-miR-6501-3p, hsa-miR-4736, hsa-miR-377-5p, hsa-miR-6886-3p, hsa-miR-130a-3p, hsa-let-7a-3p, hsa-miR-2681-3p, hsa-miR-5089-5p, hsa-miR-583, hsa-miR-6835-5p, hsa-miR-1468-3p, hsa-miR-6807-5p, hsa-miR-4758-5p, hsa-miR-122-5p, hsa-miR-3153, hsa-miR-107, hsa-miR-939-3p, hsa-miR-550b-2-5p, hsa-miR-6780a-5p, hsa-miR-4524b-3p, hsa-miR-6509-3p, hsa-miR-3689c, hsa-miR-4720-5p,
hsa-miR-520a-3p, hsa-miR-519d-3p, hsa-miR-92a-3p, hsa-miR-570-5p, hsa-miR-144-3p, hsa-miR-3202, hsa-miR-23b-3p, hsa-miR-7109-5p, hsa-miR-5702, hsa-miR-4640-5p, hsa-miR-30e-5p, hsa-miR-3173-3p, hsa-miR-143-3p, hsa-miR-335-5p, hsa-miR-765, hsa-miR-3609, hsa-miR-4453, hsa-miR-4729, hsa-miR-371b-5p, hsa-miR-296-5p, hsa-miR-504-3p, hsa-miR-374a-5p, hsa-miR-548ag, hsa-miR-4674, hsa-miR-98-5p,
hsa-let-7b-3p, hsa-miR-4646-5p, hsa-miR-30c-5p, hsa-miR-141-3p, hsa-miR-185-5p, hsa-miR-7106-5p, hsa-miR-106a-5p, hsa-miR-25-3p, hsa-miR-495-3p, hsa-miR-30b-5p, hsa-miR-6747-3p, hsa-miR-302e, hsa-miR-512-3p, hsa-miR-5196-3p, hsa-miR-7107-5p, hsa-miR-6514-5p, hsa-miR-4772-3p, hsa-miR-196a-5p, hsa-miR-6848-3p, hsa-miR-222-3p, hsa-miR-5193, hsa-miR-6818-3p, hsa-miR-4309, hsa-miR-513a-5p, hsa-miR-557,
hsa-miR-32-3p, hsa-miR-6746-5p, hsa-miR-125b-5p, hsa-miR-130b-5p, hsa-miR-4438, hsa-miR-3134, hsa-miR-4774-5p, hsa-miR-627-3p, hsa-miR-1307-3p, hsa-miR-181a-5p, hsa-miR-4538, hsa-miR-1228-3p, hsa-miR-3613-3p, hsa-miR-6778-5p, hsa-miR-1260a, hsa-miR-5688, hsa-miR-3163, hsa-miR-6736-5p, hsa-miR-181a-2-3p, hsa-let-7g-3p, hsa-miR-6749-3p, hsa-miR-17-5p, hsa-miR-326, hsa-miR-5590-3p, hsa-miR-6821-3p,
hsa-miR-34c-5p, hsa-miR-372-5p, hsa-miR-6512-3p, hsa-miR-520b-3p, hsa-miR-4487, hsa-miR-3128, hsa-miR-5698, hsa-let-7c-5p, hsa-miR-8082, hsa-miR-34b-3p, hsa-miR-125a-5p, hsa-miR-6852-5p, hsa-miR-373-5p, hsa-miR-3655, hsa-miR-3135b, hsa-miR-4430, hsa-miR-1206, hsa-miR-4469, hsa-miR-451a, hsa-miR-208b-3p, hsa-miR-27b-3p, hsa-miR-4777-5p, hsa-miR-4525, hsa-miR-1302, hsa-miR-5696,
hsa-miR-5088-3p, hsa-miR-375-3p, hsa-miR-136-5p, hsa-miR-1193, hsa-miR-19a-3p, hsa-miR-648, hsa-miR-155-5p, hsa-miR-3123, hsa-miR-3652, hsa-miR-6833-3p, hsa-miR-4662a-3p, hsa-miR-1277-5p, hsa-miR-3682-3p, hsa-miR-520g-5p, hsa-miR-208b-5p, hsa-miR-186-5p, hsa-miR-340-5p, hsa-miR-483-3p, hsa-miR-3680-3p, hsa-miR-513b-5p, hsa-miR-4797-5p, hsa-miR-6841-5p, hsa-miR-1250-3p, hsa-miR-21-3p, hsa-miR-507,
hsa-miR-125a-3p, hsa-miR-199b-3p, hsa-miR-4668-5p, hsa-miR-377-3p, hsa-miR-4314, hsa-miR-16-5p, hsa-miR-187-3p, hsa-miR-4437, hsa-miR-190a-5p, hsa-miR-372-3p, hsa-miR-539-5p, hsa-miR-6727-3p
